# somatotropin secreting cell

Organism: Danio rerio
Source: Alliance of Genome Resources curated wild-type expression
Aspect: zebrafish anatomy

An acidophilic cell of the anterior pituitary that produces growth hormone, somatotropin.

Genes expressed here (1):
- gh1 (growth hormone 1): (Larval:Protruding-mouth, RNA in situ) PMID:21362424; (Larval:Protruding-mouth, RNA in situ) PMID:25489906; 3 more

Identifier: ZFA:0009155
Synonyms: somatotrophin secreting cell; somatotropic cell
Parent terms: is a anatomical entity; is a peptide hormone secreting cell; part of proximal pars anterior
